Organism: Caenorhabditis elegans
Source: WormEnrichr library Phenotypes WormBase 2018
Set type: genes associated with a phenotype

Genes (21):
che-1 che-16 che-2 che-3 che-6 che-7 daf-10 daf-6 F26D11.17 F36F2.1 gcy-22 gcy-6 mec-1 mec-2 mor-1 mor-2 nsy-1 tax-2 tax-4 unc-7 vab-3

Gene set: chloride chemotaxis defective WBPhenotype:0000254
